PBMC-L3-CD56-dim Natural Killer 1
Homo sapiens, Enrichr library Azimuth 2023

Set type: marker genes of a cell type
Resource: https://azimuth.hubmapconsortium.org/

Genes (9):
S100A4 GNLY CD3E LGALS1 CST7 KLRC2 PRF1 NKG7 GZMB
